BAL-0028
Homo sapiens, Probes & Drugs

Targets (6):
- CYP1A2 (cytochrome P450 family 1 subfamily A member 2): biochemical pActivity 5.28
- CYP2C19 (cytochrome P450 family 2 subfamily C member 19): biochemical pActivity 5.35
- CYP2C9 (cytochrome P450 family 2 subfamily C member 9): biochemical pActivity 5.44
- CYP2D6 (cytochrome P450 family 2 subfamily D member 6 (gene/pseudogene)): biochemical pActivity 4.94
- CYP3A4 (cytochrome P450 family 3 subfamily A member 4): biochemical pActivity 5.55
- NLRP3 (NLR family pyrin domain containing 3): cellular pActivity 7.29
